Hspc3, Blood
Homo sapiens, singleCellBase

Papers: Somatic mutations and cell identity linked by Genotyping of Transcriptomes
Tissue: Blood

Markers, PMID 31270458 (1):
SPINK2
